# ADP signalling through P2Y purinoceptor 12

Organism: Homo sapiens
Source: Enrichr library BioPlanet 2019
Set type: genes taking part in a curated pathway
Resource: https://tripod.nih.gov/bioplanet/

Genes (27):
- GNAI1 (G protein subunit alpha i1)
- GNAI2 (G protein subunit alpha i2)
- GNAI3 (G protein subunit alpha i3)
- GNAS (GNAS complex locus)
- GNB1 (G protein subunit beta 1)
- GNB2 (G protein subunit beta 2)
- GNB3 (G protein subunit beta 3)
- GNB4 (G protein subunit beta 4)
- GNB5 (G protein subunit beta 5)
- GNG10 (G protein subunit gamma 10)
- GNG11 (G protein subunit gamma 11)
- GNG12 (G protein subunit gamma 12)
- GNG13 (G protein subunit gamma 13)
- GNG2 (G protein subunit gamma 2)
- GNG3 (G protein subunit gamma 3)
- GNG4 (G protein subunit gamma 4)
- GNG5 (G protein subunit gamma 5)
- GNG7 (G protein subunit gamma 7)
- GNG8 (G protein subunit gamma 8)
- GNGT1 (G protein subunit gamma transducin 1)
- GNGT2 (G protein subunit gamma transducin 2)
- GRIK3 (glutamate ionotropic receptor kainate type subunit 3)
- P2RY12 (purinergic receptor P2Y12)
- PLCB1 (phospholipase C beta 1)
- PLCB2 (phospholipase C beta 2)
- PLCB3 (phospholipase C beta 3)
- PTGIR (prostaglandin I2 receptor)
